Organism: Mus musculus
Source: Enrichr library MGI Mammalian Phenotype 2017
Set type: genes associated with a phenotype

Genes (21):
Bcl2 Blnk Cd22 Cxcl12 Ets1 Faim Igha Myc Parp14 Peli1 Plcg2 Pou2af1 Prkcd Sfn Sh3bp2 Smad7 Spib Stat6 Syk THUMPD3-AS1 Tlr2

Gene list: MP:0008782 increased B cell apoptosis
